Organism: Homo sapiens
Source: Harmonizome dataset Pathway Commons Protein-Protein Interactions
Set type: interacting protein
Association: protein-protein associations from low-throughput or high-throughput protein-protein interaction data
Measurement: association by data aggregation

Genes (50):
- NET1 (neuroepithelial cell transforming 1)
- COPS5 (COP9 signalosome subunit 5)
- UBC (ubiquitin C)
- MRE11 (MRE11 double strand break repair nuclease)
- OTUD1 (OTU deubiquitinase 1)
- POLR2E (RNA polymerase II, I and III subunit E)
- TP53 (tumor protein p53)
- OSBPL10 (oxysterol binding protein like 10)
- CS (citrate synthase)
- USP7 (ubiquitin specific peptidase 7)
- AMOT (angiomotin)
- BUB3 (BUB3 mitotic checkpoint protein)
- SSX2IP (SSX family member 2 interacting protein)
- RAE1 (ribonucleic acid export 1)
- EIF4B (eukaryotic translation initiation factor 4B)
- IVNS1ABP (influenza virus NS1A binding protein)
- TCEAL1 (transcription elongation factor A like 1)
- USP11 (ubiquitin specific peptidase 11)
- MYO6 (myosin VI)
- GIGYF2 (GRB10 interacting GYF protein 2)
- KEAP1 (kelch like ECH associated protein 1)
- USP4 (ubiquitin specific peptidase 4)
- FARSA (phenylalanyl-tRNA synthetase subunit alpha)
- TRIP12 (thyroid hormone receptor interactor 12)
- OBSCN (obscurin, cytoskeletal calmodulin and titin-interacting RhoGEF)
- NUP153 (nucleoporin 153)
- POLR1B (RNA polymerase I subunit B)
- POLR1A (RNA polymerase I subunit A)
- TCEAL2 (transcription elongation factor A like 2)
- RAD50 (RAD50 double strand break repair protein)
- HECW2 (HECT, C2 and WW domain containing E3 ubiquitin protein ligase 2)
- SPRYD3 (SPRY domain containing 3)
- PKN2 (protein kinase N2)
- PGAM5 (PGAM family member 5, mitochondrial serine/threonine protein phosphatase)
- ANK1 (ankyrin 1)
- XIAP (X-linked inhibitor of apoptosis)
- ZNF24 (zinc finger protein 24)
- CUL3 (cullin 3)
- GTSE1 (G2 and S-phase expressed 1)
- ATAD3B (ATPase family AAA domain containing 3B)
- OSBPL9 (oxysterol binding protein like 9)
- MYCBP2 (MYC binding protein 2)
- POLR1C (RNA polymerase I and III subunit C)
- SEC61A1 (SEC61 translocon subunit alpha 1)
- SIPA1L1 (signal induced proliferation associated 1 like 1)
- TCEAL4 (transcription elongation factor A like 4)
- FBXO45 (F-box protein 45)
- KIAA0930 (KIAA0930)
- CDC27 (cell division cycle 27)
- MPHOSPH9 (M-phase phosphoprotein 9)

Gene set: KCTD6
potassium channel tetramerization domain containing 6.  (NCBI Entrez Gene Database, 200845)
Link: http://www.ncbi.nlm.nih.gov/gene/200845
